Organism: Canis lupus familiaris
Source: Gene Ontology annotations
Aspect: molecular function
Evidence codes: IBA biological aspect of ancestor; IEA electronic annotation; ISS sequence or structural similarity

Genes annotated directly (2):
- XYLT2 (xylosyltransferase 2): enables, ISS; IEA
- SOD2 (superoxide dismutase 2): enables, IBA; IEA; ISS

Genes annotated directly: enables, IEA (40):
- A0A8I3PR58
- ABL1 (ABL proto-oncogene 1, non-receptor tyrosine kinase)
- ABL2 (ABL proto-oncogene 2, non-receptor tyrosine kinase)
- ARG2 (arginase 2)
- DCP2 (decapping mRNA 2)
- DYRK2 (dual specificity tyrosine phosphorylation regulated kinase 2)
- EXD2 (exonuclease 3'-5' domain containing 2)
- EXTL2 (exostosin like glycosyltransferase 2)
- GALNT1 (polypeptide N-acetylgalactosaminyltransferase 1)
- GALNT2 (polypeptide N-acetylgalactosaminyltransferase 2)
- GALNT3 (polypeptide N-acetylgalactosaminyltransferase 3)
- HMGCL (3-hydroxy-3-methylglutaryl-CoA lyase)
- IMPA1 (inositol monophosphatase 1)
- LAP3 (leucine aminopeptidase 3)
- MGAT5 (alpha-1,6-mannosylglycoprotein 6-beta-N-acetylglucosaminyltransferase)
- MGAT5B (alpha-1,6-mannosylglycoprotein 6-beta-N-acetylglucosaminyltransferase B)
- MRE11 (MRE11 homolog, double strand break repair nuclease)
- MTPAP (mitochondrial poly(A) polymerase)
- NPEPL1 (aminopeptidase like 1)
- NUDT16 (nudix hydrolase 16)
- NUDT3 (nudix hydrolase 3)
- NUDT7 (nudix hydrolase 7)
- NUDT8 (nudix hydrolase 8)
- PCK2 (phosphoenolpyruvate carboxykinase 2, mitochondrial)
- PEPD (peptidase D)
- POMGNT1 (protein O-linked mannose N-acetylglucosaminyltransferase 1 (beta 1,2-))
- PPEF1 (protein phosphatase with EF-hand domain 1)
- PPEF2 (protein phosphatase with EF-hand domain 2)
- PPM1A (protein phosphatase, Mg2+/Mn2+ dependent 1A)
- PPM1B (protein phosphatase, Mg2+/Mn2+ dependent 1B)
- PPM1K (protein phosphatase, Mg2+/Mn2+ dependent 1K)
- PPM1N (protein phosphatase, Mg2+/Mn2+ dependent 1N (putative))
- PRKACA (protein kinase cAMP-activated catalytic subunit alpha)
- SMG6 (SMG6 nonsense mediated mRNA decay factor)
- TDP2 (tyrosyl-DNA phosphodiesterase 2)
- TSSK3 (testis specific serine kinase 3)
- WRN (WRN RecQ like helicase)
- XPNPEP1 (X-prolyl aminopeptidase 1)
- XPNPEP3 (X-prolyl aminopeptidase 3)
- XXYLT1 (xyloside xylosyltransferase 1)

Genes annotated directly: enables, IBA; IEA (4):
PCK1, ADPRM, FEN1, ARG1

GO term: manganese ion binding
Binding to a manganese ion (Mn).
Identifier: GO:0030145
Synonyms: manganese binding; Mn binding
Parent terms: is a transition metal ion binding
